# amyloid

Organism: Homo sapiens
Source: Harmonizome dataset GeneRIF Biological Term Annotations
Set type: biological term
Association: gene-biological term associations from literature-supported statements describing functions of genes
Measurement: association by literature curation

Genes (319):
YWHAE, RYR3, HSPD1, SEMG1, ELANE, CHRNA7, HERPUD1, AGER, CLSTN3, IAPP, ALB, LDLRAD3, PLAT, MIR384, TXN, PTGDS, VDR, ACAT1, TREM2, TLR9, SOCS3, SCGB1A1, ABCB1, CHGA, SNCA,
EZR, MMP19, CALR, CRYGD, ACE, PTX3, RDX, APH1B, COL18A1, IL1B, ODC1, ABCG1, SAA2, CLSTN1, FLOT1, APBA1, APCS, FCGR1A, NLGN1, CXCL8, HEY1, CTSD, DLG4, VDAC1, ACYP2,
ATXN3, LYZ, RIPK3, FCGR2B, SGMS1, NGFR, CTNND1, HOMER3, VSNL1, COL25A1, CRP, ACHE, A2M, FYN, APLP2, MEP1B, CR1, MIR375, CACUL1, HDAC5, LINGO1, S100A8, MAPK1, HNRNPA1, PSEN1,
INS, MAZ, APBA2, ANXA4, LTF, AGT, ADAM10, MB, SERF1A, MMP3, ADAM19, MMP9, TGM2, CTSB, CFH, PRKCE, B2M, SCARB1, RIPK1, ALOX12, SAA@, MME, MAP1LC3A, NPC1, HP,
DNM1, GCG, IL1RN, ITM2B, PRKCA, ACO1, ITPKB, BSG, PPARGC1A, SERPINF1, SOAT1, SELENOS, DLG1, NFE2L2, S1PR2, NOTCH1, RBP4, CACNA1C, HES1, NEWENTRY, FOLH1, CPD, HSD17B10, P2RX4, UBB,
RAB3A, CSTB, PRKCB, NETO1, CEBPD, ERLIN2, AKT1, DPP4, CRYAB, MSTN, PDGFA, TM2D1, S100A9, POMC, SELENOP, RTN3, ACAN, CSTA, HSP90AA1, HTR4, CRH, ABCA2, ITGAX, GMFB, CD36,
DNM1L, PYCARD, HTRA1, TGM1, C4BPA, HLA-B, IGKC, FKBP1A, LYN, DNAJB6, PICALM, SOD1, APBB1, RER1, TREM1, CREB1, CYBB, AOC3, TARDBP, FGA, PLD2, ECE2, EPHA4, PCSK9, LECT2,
TGFBI, MSN, SRF, ADAM17, LRP1B, MBP, TLR1, ANO5, TNFSF10, BRI3, MMP2, C3, GGA3, RHOA, CCL2, RACK1, IRAK4, FGG, OPRD1, PRNP, TFCP2, TNF, BACE1, YES1, NCSTN,
TP53, CST3, ZC3H12A, APLP1, PTGS1, CLU, MFGE8, SRSF2, CDSN, CERT1, F2, APP, ACP3, ABCA1, PRKN, PPARG, MAPK8, SYVN1, PLA2G2A, NOS2, ANKS1B, SIRT1, PON1, GRN, CHGB,
SNX33, IL18, APBA3, NR3C1, APOA1, GAS1, PTGS2, AQP1, LRP1, MAPK8IP1, SORL1, TMEM59, MIR107, NGF, FPR2, GSK3B, PLAU, LDLR, PMEL, MIR214, SAA3P, ROCK2, IFNG, IDE, CNTNAP1,
ODAM, SAA1, BECN1, TLR2, PSEN2, BACE2, BCHE, DYRK1A, CD14, GSAP, APH1A, CFL1, PAWR, VPS35, TGFB1, DYSF, APOC2, FLOT2, CRYAA, CD40, HSPB8, MAPT, LPAR1, ADAM9, RANBP9,
P2RX7, KCNE3, C1QA, BDNF, MYOCD, NUMB, SYNPR, CLSTN2, SORCS1, UBQLN1, S100B, APOE, CAST, TNFRSF1A, CD33, PRKACA, FBXL2, APOB, TTR, CD40LG, HGF, MMP14, CALCA, SNX17, PIN1,
NTRK1, NFKB1, S100A4, RAB5A, SFTPC, RELN, PRDX1, SPHK1, HPCAL1, PSENEN, AQP4, CTNNBIP1, CASP3, IGL, DHCR24, GNA11, MIR124-1, PCOLCE, GSN
